Organism: Xenopus laevis
Source: Alliance of Genome Resources disease annotations
Evidence codes: IEA electronic annotation

Associated genes (2):
- tp53.L (tumor protein p53 L homeolog): implicated via orthology, IEA based on TP53 (Hsa)
- tp53.S (tumor protein p53 S homeolog): implicated via orthology, IEA based on TP53 (Hsa)

Disease: Li-Fraumeni syndrome 1
A Li-Fraumeni syndrome that has material basis in heterozygous mutation in the TP53 gene on chromosome 17p13.1.
Identifier: DOID:0111503
Synonyms: LFS1
Parent terms: is a Li-Fraumeni syndrome
